GO term: negative regulation of Golgi to plasma membrane protein transport
Species: Macaca mulatta
Database: Gene Ontology annotations
Description: Any process that stops, prevents, or reduces the frequency, rate or extent of the transport of proteins from the Golgi to the plasma membrane.
Identifier: GO:0042997
Synonyms: down regulation of Golgi to plasma membrane protein transport; down-regulation of Golgi to plasma membrane protein transport; downregulation of Golgi to plasma membrane protein transport
Parent terms: is a regulation of Golgi to plasma membrane protein transport; is a negative regulation of protein transport; is a negative regulation of protein localization to plasma membrane
Regulates: negatively regulates Golgi to plasma membrane protein transport
Aspect: biological process
Evidence codes: IBA biological aspect of ancestor; IEA electronic annotation

Genes annotated directly (5):
- A0A5F8AN00: involved in, IBA
- CSK (C-terminal Src kinase): involved in, IEA
- LYPLA1 (lysophospholipase 1): involved in, IBA
- LYPLAL1 (lysophospholipase like 1): involved in, IBA
- PKDCC (protein kinase domain containing, cytoplasmic): involved in, IEA
